Gene list: negative regulation of DNA-binding transcription factor activity
Species: Homo sapiens
Database: Harmonizome dataset GO Biological Process Annotations 2023
Description: Any process that stops, prevents, or reduces the frequency, rate or extent of the activity of a transcription factor, any factor involved in the initiation or regulation of transcription. (Gene Ontology, GO_0043433)
Link: http://amigo.geneontology.org/amigo/term/GO_0043433
Set type: biological process
Association: gene-biological process associations from curated gene annotations
Measurement: association by literature curation

Genes (150):
TRIM40, PEX14, HDAC4, NR0B1, TNFSF4, NFKBIA, ZNF431, ITCH, TAX1BP1, MTURN, XCL1, SIGIRR, EIF2AK4, CHUK, ADORA3, PIM1, SFRP4, ARRB1, HAND1, DAP, ZC3H12A, HES1, PPP2CB, HAVCR2, SFRP5,
ZNF675, FOXA2, PROX1, HIF1AN, MAD2L2, NFKBIL1, USP7, NUPR1, ADGRG3, COMMD7, CTNNBIP1, RBCK1, MAP3K10, NLRP2B, ARRB2, BRMS1, NLRC5, E2F1, TRIM21, OTULIN, MDFI, TCEAL7, CDKN2A, TRIM37, HES6,
KEAP1, PRMT2, KLF4, DAB2IP, RB1, CYLD, PKHD1, NWD1, POU4F2, CYP1B1, PLA2G10, ANXA4, NLRP12, FOXP3, GFI1, NR0B2, CHP1, TBXT, SP100, SETD6, FLNA, TBX6, LRRK2, SIK1, MAP2K5,
AIM2, EGLN1, CDK5RAP3, PKD2, CEBPG, IRAK3, FZD6, BHLHE40, CACTIN, SMAD7, COMMD6, HDAC2, IRAK2, TAF3, UFL1, HEYL, SPI1, NFKBIE, DDIT3, ID2, GLIS2, RNF2, FOXH1, PRNP, ACOD1,
ID1, TNFRSF4, TFDP3, FOXJ1, TAF1, NLRC3, SUFU, PHB2, FOXS1, GAS6, EOMES, ERBIN, TLR9, RWDD3, NLRP2, TRIB1, TNFAIP3, PARP10, WWP2, BCL3, TFDP1, CMKLR1, IRAK1, PTGIS, PAXIP1,
TRAF3, PTCH1, PKD1, ID3, ESR1, PYCARD, LRRC14, MEN1, BMP7, WFS1, KDM1A, COMMD1, PSMD10, E2F2, PYDC2, SIRT1, NLRP3, CARD8, TMIGD3, PYDC1, BTRC, TCF7L2, CD200, SUMO1, TMSB4X
